# KASUMI1

Organism: Homo sapiens
Source: Harmonizome dataset CCLE Cell Line Gene Mutation Profiles
Set type: cell line
Association: gene-cell line associations by mutation of gene in cell line
Measurement: gene mutation by hybrid capture sequencing

Human acute myelocytic leukemia cell line; derived from the peripheral blood of a 7-year-old japanese boy with acute myelocytic leukemia in relapse after bone marrow transplantation. (BRENDA Tissue and Enzyme Source Ontology, BTO_0004136)

Genes (103):
- AAK1 (AP2 associated kinase 1)
- ABCC3 (ATP binding cassette subfamily C member 3)
- ADAM17 (ADAM metallopeptidase domain 17)
- ADAM28 (ADAM metallopeptidase domain 28)
- ADAMTS18 (ADAM metallopeptidase with thrombospondin type 1 motif 18)
- ADGRG4 (adhesion G protein-coupled receptor G4)
- AKAP12 (A-kinase anchoring protein 12)
- ALPK1 (alpha kinase 1)
- ARFGEF1 (ARF guanine nucleotide exchange factor 1)
- BCL7A (BAF chromatin remodeling complex subunit BCL7A)
- CACNB2 (calcium voltage-gated channel auxiliary subunit beta 2)
- CDK11B (cyclin dependent kinase 11B)
- CDK2 (cyclin dependent kinase 2)
- CEP43 (centrosomal protein 43)
- CHIC2 (cysteine rich hydrophobic domain 2)
- CHRNA5 (cholinergic receptor nicotinic alpha 5 subunit)
- CLTCL1 (clathrin heavy chain like 1)
- CNTN5 (contactin 5)
- CSPG4 (chondroitin sulfate proteoglycan 4)
- CYP1A2 (cytochrome P450 family 1 subfamily A member 2)
- DACH1 (dachshund family transcription factor 1)
- DFFB (DNA fragmentation factor subunit beta)
- DGKB (diacylglycerol kinase beta)
- DIP2C (DIP2 acetate--CoA ligase C (putative))
- DNAH8 (dynein axonemal heavy chain 8)
- DOCK3 (dedicator of cytokinesis 3)
- ELN (elastin)
- EPHA4 (EPH receptor A4)
- EPHA6 (EPH receptor A6)
- EPHA7 (EPH receptor A7)
- EPHA8 (EPH receptor A8)
- ERC1 (ELKS/RAB6-interacting/CAST family member 1)
- ETV1 (ETS variant transcription factor 1)
- FANCD2 (FA complementation group D2)
- FASLG (Fas ligand)
- FASN (fatty acid synthase)
- FLI1 (Fli-1 proto-oncogene, ETS transcription factor)
- FN1 (fibronectin 1)
- GRIA3 (glutamate ionotropic receptor AMPA type subunit 3)
- GRIN2B (glutamate ionotropic receptor NMDA type subunit 2B)
- GUCY2C (guanylate cyclase 2C)
- HIF1A (hypoxia inducible factor 1 subunit alpha)
- HNF1A (HNF1 homeobox A)
- IGF1R (insulin like growth factor 1 receptor)
- ILK (integrin linked kinase)
- ITGB4 (integrin subunit beta 4)
- ITPR1 (inositol 1,4,5-trisphosphate receptor type 1)
- ITPR2 (inositol 1,4,5-trisphosphate receptor type 2)
- KIT (KIT proto-oncogene, receptor tyrosine kinase)
- KLK7 (kallikrein related peptidase 7)
- KNL1 (kinetochore scaffold 1)
- LATS2 (large tumor suppressor kinase 2)
- MAML2 (mastermind like transcriptional coactivator 2)
- MAML3 (mastermind like transcriptional coactivator 3)
- MAP3K1 (mitogen-activated protein kinase kinase kinase 1)
- MAP3K14 (mitogen-activated protein kinase kinase kinase 14)
- MCM3AP-AS1 (MCM3AP antisense RNA 1)
- MECOM (MDS1 and EVI1 complex locus)
- MKNK1 (MAPK interacting serine/threonine kinase 1)
- MSH3 (mutS homolog 3)
- MSH5 (mutS homolog 5)
- MSH6 (mutS homolog 6)
- MYC (MYC proto-oncogene, bHLH transcription factor)
- MYLK (myosin light chain kinase)
- NACA (nascent polypeptide associated complex subunit alpha)
- NCAM1 (neural cell adhesion molecule 1)
- NCOA1 (nuclear receptor coactivator 1)
- NEDD9 (neural precursor cell expressed, developmentally down-regulated 9)
- NEK3 (NIMA related kinase 3)
- NFIA (nuclear factor I A)
- NPR1 (natriuretic peptide receptor 1)
- NPRL2 (NPR2 like, GATOR1 complex subunit)
- NR1H2 (nuclear receptor subfamily 1 group H member 2)
- PAX3 (paired box 3)
- PDGFRA (platelet derived growth factor receptor alpha)
- PGGT1B (protein geranylgeranyltransferase type I subunit beta)
- PGR (progesterone receptor)
- PIK3C2G (phosphatidylinositol-4-phosphate 3-kinase catalytic subunit type 2 gamma)
- PIK3CG (phosphatidylinositol-4,5-bisphosphate 3-kinase catalytic subunit gamma)
- PPARGC1A (PPARG coactivator 1 alpha)
- PRKCA (protein kinase C alpha)
- PRKDC (protein kinase, DNA-activated, catalytic subunit)
- PXDN (peroxidasin)
- RAD21 (RAD21 cohesin complex component)
- RECQL4 (RecQ like helicase 4)
- RPS6KB1 (ribosomal protein S6 kinase B1)
- RPS6KL1 (ribosomal protein S6 kinase like 1)
- SEPTIN9 (septin 9)
- STK31 (serine/threonine kinase 31)
- STRADA (STE20 related adaptor alpha)
- TEC (tec protein tyrosine kinase)
- TGFB2 (transforming growth factor beta 2)
- TLK1 (tousled like kinase 1)
- TMEM123 (transmembrane protein 123)
- TP53 (tumor protein p53)
- TPO (thyroid peroxidase)
- TRIM33 (tripartite motif containing 33)
- TRIP11 (thyroid hormone receptor interactor 11)
- TRPS1 (transcriptional repressor GATA binding 1)
- TTN (titin)
- VEGFC (vascular endothelial growth factor C)
- ZFYVE9 (zinc finger FYVE-type containing 9)
- ZNF423 (zinc finger protein 423)
